tRNA re-export from nucleus
Caenorhabditis elegans, Gene Ontology annotations

The directed movement from the nucleus to the cytoplasm of a tRNA that was previously exported to the cytoplasm and then imported back into the nucleus. The processes of primary tRNA export and secondary export (re-export) can be distinguished because in organisms in which tRNA splicing occurs in the cytoplasm, the export of a mature tRNA must occur by re-export.

Identifier: GO:0071528
Synonyms: tRNA reexport from nucleus
Parent terms: is a tRNA export from nucleus
Aspect: biological process
Evidence codes: IBA biological aspect of ancestor; IEA electronic annotation

Genes annotated directly (2):
- T16G12.6 (Exportin-T): involved in, IEA; IBA
- xpo-3 (Exportin-T): involved in, IEA; IBA
